Organism: Sus scrofa
Source: Gene Ontology annotations
Aspect: biological process
Evidence codes: IEA electronic annotation

Genes annotated directly (1):
- OTUD4 (OTU deubiquitinase 4): involved in, IEA

Further genes annotated to more specific terms (1):
UBXN1

GO term: regulation of protein K48-linked deubiquitination
Any process that modulates the frequency, rate or extent of protein K48-linked deubiquitination.
Identifier: GO:1903093
Parent terms: is a regulation of protein deubiquitination
Regulates: regulates protein K48-linked deubiquitination
Child terms with annotated genes: negative regulation of protein K48-linked deubiquitination (1)
